Aldose reductase (AKR1B1)
Therapeutic Target Database, successful target

Gene: AKR1B1
Synonyms: Aldehyde reductase; AKR1B1
Class: Short-chain dehydrogenases reductase
EC number: EC 1.1.1.300
Function: Catalyzes the NADPH-dependent reduction of a wide variety of carbonyl-containing compounds to their corresponding alcohols with a broad range of catalytic efficiencies.

Drugs by highest clinical status
Approved: Sulindac (inhibitor); Epalrestat (inhibitor)
Phase 3: Fidarestat (inhibitor); Ranirestat (inhibitor)
Phase 2/3: BNV-222; CONTIGOSIDE B (inhibitor)
Phase 2: LIDORESTAT (inhibitor); QR-333 (inhibitor); ADMVA; M-16209 (inhibitor)
Phase 1/2: T2c-003 (modulator)
Phase 1: ALO-1567 (inhibitor); SSR-125047 (inhibitor)
Discontinued in Phase 3: MINALRESTAT (modulator); IMIRESTAT (inhibitor); Ponalrestat (inhibitor)
Discontinued in Phase 2: Alrestatin (inhibitor); ZOPOLRESTAT (modulator); JTT-811 (inhibitor); CTL-102-GDEPT (modulator); AD-5467 (inhibitor)
Preclinical: ARI-809 (inhibitor)
Terminated: Sorbinil (inhibitor); WF-2421 (modulator); E-0722 (modulator); Zenarestat (inhibitor); SPR-210 (inhibitor); FR-62765 (modulator)
Investigative: 6-(2-Chloro-benzenesulfonyl)-2H-pyridazin-3-one (inhibitor); Fidarestat(Stereoisomer) (inhibitor); Inhibitor Idd 384 (inhibitor); 7-Hydroxy-2-(4-hydroxy-benzyl)-chromen-4-one (inhibitor); O7-Nitrooxyethyl chrysin (inhibitor); Apigenin-7-O-beta-D-glucuronide (inhibitor); 2-(4-aminophenylsulfonamido)acetic acid (inhibitor); 6-(4-Chloro-benzenesulfonyl)-2H-pyridazin-3-one (inhibitor); TRIPTOCALLINE A (inhibitor); 6-(Benzothiazole-2-sulfonyl)-2H-pyridazin-3-one (inhibitor); PALBINONE (inhibitor); 2-(3-benzoyl-1H-pyrrol-1-yl)acetic acid (inhibitor); 6-methoxykaempferol 3-O-beta-D-robinobioside (inhibitor); 6-Phenylmethanesulfonyl-2H-pyridazin-3-one (inhibitor); 2-Benzhydryl-7-hydroxy-chromen-4-one (inhibitor); 2-(Phenylsulfonamido)acetic Acid (inhibitor); 6,7-Dihydroxy-2-phenyl-chromen-4-one (inhibitor); 7-Hydroxy-2-(4-methoxy-benzyl)-chromen-4-one (inhibitor); 6-(2-Fluoro-benzenesulfonyl)-2H-pyridazin-3-one (inhibitor); QUERCITRIN (inhibitor); (8-Hydroxy-2-oxo-2H-quinolin-1-yl)-acetic acid (inhibitor); IDD552 (inhibitor); 6-(Biphenyl-2-sulfonyl)-2H-pyridazin-3-one (inhibitor); Patuletin 3-O-beta-D-robinobioside (inhibitor); 6-(Naphthalene-2-sulfonyl)-2H-pyridazin-3-one (inhibitor); 6-Hydroxy-2-(4-hydroxy-benzyl)-chromen-4-one (inhibitor); Isorhamnetin 3,7-disulfate (inhibitor); O5-Acetyl-O7-nitrooxyethyl chrysin (inhibitor); 4-(3-Methoxy-phenyl)-isoxazolidine-3,5-dione (inhibitor); N-Acetylalanine (inhibitor); 2,3-dihydroxypropanal (inhibitor); 6-(1H-Indole-2-sulfonyl)-2H-pyridazin-3-one (inhibitor); EPALRESTATE (inhibitor); 2-(3,4-Dihydroxy-benzyl)-7-hydroxy-chromen-4-one (inhibitor); Apigenin-7-O-beta-D-glucuronide methyl ester (inhibitor); TINGENIN B (inhibitor); 3-(3-Benzoyl-1H-pyrrol-1-yl)propanoic acid (inhibitor); TINGENONE (inhibitor); (6-Hydroxy-2-oxo-2H-quinolin-1-yl)-acetic acid (inhibitor); IDD594 (inhibitor); Quercetin 3-O-neohesperidoside (inhibitor); 4-(3-Benzoyl-1H-pyrrol-1-yl)butanoic acid (inhibitor); 6-(Toluene-4-sulfonyl)-2H-pyridazin-3-one (inhibitor); (4-Methyl-2-oxo-2H-quinolin-1-yl)-acetic acid (inhibitor); (6-Methoxy-2-oxo-2H-quinolin-1-yl)-acetic acid (inhibitor); Isorhamnetin 3-O-rhamnoside (inhibitor); AK198 (inhibitor); 7-Hydroxy-6-nitro-2-phenyl-chromen-4-one (inhibitor); 6-(2-Bromo-benzenesulfonyl)-2H-pyridazin-3-one (inhibitor); 7-Hydroxy-4-phenylcoumarin (inhibitor); 6-Benzenesulfonyl-2H-pyridazin-3-one (inhibitor); 6-(Naphthalene-1-sulfonyl)-2H-pyridazin-3-one (inhibitor); 6-(4-Methoxy-benzenesulfonyl)-2H-pyridazin-3-one (inhibitor); 2-Benzyl-7-hydroxy-chromen-4-one (inhibitor); 6-(Benzofuran-2-sulfonyl)-2H-pyridazin-3-one (inhibitor); BNV-222 (modulator); 6-(3-Chloro-benzenesulfonyl)-2H-pyridazin-3-one (inhibitor); 3-[5-(3-nitrophenyl)thiophen-2-yl]propanoic acid (inhibitor); Tamarixetin 3-glucoside-7-sulfate (inhibitor); 6-(4-Fluoro-benzenesulfonyl)-2H-pyridazin-3-one (inhibitor)
Investigative: 6-(4-Bromo-benzenesulfonyl)-2H-pyridazin-3-one (inhibitor); 2-(3,4-Dihydroxy-phenyl)-7-hydroxy-chromen-4-one (inhibitor); Patuletin 3-O-beta-D-galactoside (inhibitor); MANGIFERIN (inhibitor); 3,5-dichlorosalicylic acid (inhibitor); Hydroxydimethylarsine Oxide (inhibitor); ASTRAGALIN (inhibitor); NSC-94258 (inhibitor); Alpha-D-Glucose-6-Phosphate (inhibitor); Chrysin (inhibitor); daidzein (inhibitor); APIGENIN (inhibitor); KAEMPFEROL (inhibitor); 2'-Monophosphoadenosine 5'-Diphosphoribose (inhibitor)
